GO term: double-stranded DNA 5'-3' DNA exonuclease activity
Species: Candida albicans SC5314
Database: Gene Ontology annotations
Description: Catalysis of the sequential cleavage of mononucleotides from a free 5' terminus of a double-stranded DNA molecule.
Identifier: GO:0051908
Synonyms: double-stranded DNA 5'-3' exodeoxyribonuclease activity
Parent terms: is a double-stranded DNA exodeoxyribonuclease activity; is a 5'-3' DNA exonuclease activity
Aspect: molecular function
Evidence codes: IEA electronic annotation

Genes annotated directly (1):
- CAALFM_CR04560CA (multifunctional nuclease): enables, IEA
